Organism: Homo sapiens
Source: Probes & Drugs

Targets (19):
- GSK3B (glycogen synthase kinase 3 beta): inhibitor; biochemical pActivity 6.11
- PIK3CG (phosphatidylinositol-4,5-bisphosphate 3-kinase catalytic subunit gamma): inhibitor; biochemical pActivity 6.96
- RPS6KA6 (ribosomal protein S6 kinase A6): inhibitor
- AAK1 (AP2 associated kinase 1): inhibitor; biochemical pActivity 6.18
- MAP3K1 (mitogen-activated protein kinase kinase kinase 1): inhibitor; biochemical pActivity 5.81
- MAP3K20 (mitogen-activated protein kinase kinase kinase 20): inhibitor; biochemical pActivity 5.74
- STK10 (serine/threonine kinase 10): inhibitor; biochemical pActivity 5.84
- NUAK1 (NUAK family kinase 1): inhibitor; biochemical pActivity 5.94
- PIP5K1C (phosphatidylinositol-4-phosphate 5-kinase type 1 gamma): inhibitor
- MAP3K6 (mitogen-activated protein kinase kinase kinase 6): inhibitor; biochemical pActivity 6.16
- PIP4K2C (phosphatidylinositol-5-phosphate 4-kinase type 2 gamma): inhibitor
- MAP3K5 (mitogen-activated protein kinase kinase kinase 5): inhibitor; biochemical pActivity 5.81
- BMPR2 (bone morphogenetic protein receptor type 2): inhibitor; biochemical pActivity 6.19
- MAP3K19 (mitogen-activated protein kinase kinase kinase 19): inhibitor
- BMP2K (BMP2 inducible kinase): inhibitor; biochemical pActivity 6.13
- SLK (STE20 like kinase): inhibitor; biochemical pActivity 5.72
- STK16 (serine/threonine kinase 16): inhibitor; biochemical pActivity 5.93
- ATM (ATM serine/threonine kinase): inhibitor; biochemical pActivity 6.95
- MAP3K7 (mitogen-activated protein kinase kinase kinase 7): inhibitor

Compound: BI00009348
